Negative Regulation of Protein Modification Process (GO:0031400)
Homo sapiens, Enrichr library GO Biological Process 2026

Set type: genes annotated to a Gene Ontology biological process
Resource: http://www.geneontology.org/

Genes (38):
- SLIT2 (slit guidance ligand 2)
- TPPP (tubulin polymerization promoting protein)
- IFT54 (intraflagellar transport 54)
- CACTIN (cactin, spliceosome C complex subunit)
- PPIA (peptidylprolyl isomerase A)
- PRR5L (proline rich 5 like)
- TARDBP (TAR DNA binding protein)
- ZC3H12A (zinc finger CCCH-type containing 12A)
- CDY2A (chromodomain Y-linked 2A)
- CDKN1A (cyclin dependent kinase inhibitor 1A)
- IGFBP3 (insulin like growth factor binding protein 3)
- C9orf72 (C9orf72-SMCR8 complex subunit)
- PRKDC (protein kinase, DNA-activated, catalytic subunit)
- CRTAP (cartilage associated protein)
- CIB1 (calcium and integrin binding 1)
- SIRT1 (sirtuin 1)
- MAGEA2 (MAGE family member A2)
- FBLN1 (fibulin 1)
- CDK5RAP3 (CDK5 regulatory subunit associated protein 3)
- BEX4 (brain expressed X-linked 4)
- PAQR3 (progestin and adipoQ receptor family member 3)
- CHP1 (calcineurin like EF-hand protein 1)
- CORO1C (coronin 1C)
- NIBAN1 (niban apoptosis regulator 1)
- FKBP8 (FKBP prolyl isomerase 8)
- ATG14 (autophagy related 14)
- ZBED3 (zinc finger BED-type containing 3)
- LYN (LYN proto-oncogene, Src family tyrosine kinase)
- P3H1 (prolyl 3-hydroxylase 1)
- FXYD1 (FXYD domain containing ion transport regulator 1)
- KLHL31 (kelch like family member 31)
- PTPN13 (protein tyrosine phosphatase non-receptor type 13)
- CDY1 (chromodomain Y-linked 1)
- INSM1 (INSM transcriptional repressor 1)
- IBTK (inhibitor of Bruton tyrosine kinase)
- CDYL (chromodomain Y like)
- CADM4 (cell adhesion molecule 4)
- PPP1R15B (protein phosphatase 1 regulatory subunit 15B)
